Transcription factor: TEAD1 (TEA domain transcription factor 1)
Species: Homo sapiens
Database: ChEA3 tissue library, liver
Content: genes co-expressed with the factor in samples of this tissue

Co-expressed genes (300):
GTF3C4, ICE1, PRKCI, CAMSAP1, IPO7, DYNC1H1, SPIN1, TNPO1, EIF4G2, NUP160, RNF182, CSDE1, TP53BP1, HUWE1, KIAA1549, NUP205, CCDC6, PALS1, XPO1, SCRN1, FOXE1, YWHAG, ANKIB1, AP2B1, RYK,
TOPBP1, SET, RP11-622C24.1, RCOR1, IQGAP1, CKAP5, GSK3B, MYO10, CHML, SPDL1, UBE3C, QSER1, EIF4B, ANLN, CAPRIN1, SLC38A1, SPTAN1, FBN2, POLA1, GART, LIMA1, RFWD3, CAND1, E2F7, FKTN,
NCR3LG1, DNAJC13, EIF1P4, BAZ1B, NCAPD2, EEF1G, SNRNP200, EPRS1, UBXN7, LLNLR-271C9.1, PURB, DDX21, EEF2, RBM27, EYA4, EGFR, CALHM3, RP11-989E6.13, PCYT1A, GPR107, TARS1, VN1R81P, CSE1L, CNOT1, HCN2,
SF3B3, EXOC6B, NHS, SMC1A, DDB1, HNRNPK, PYGO1, AHRR, ETF1, PTPN11, PTBP3, RP11-317B17.4, TRIP13, CAMSAP2, RPL6, U2SURP, IGFL1P1, SH3GL2, DYNC2H1, CHD3, ZFR, NCAPG2, AP3M1, ECT2, FZD2,
AHCTF1, DHX9, KIF26A, TRIO, KPNA4, SYNCRIP, PFN2, CLTC, KPNB1, MGA, BEGAIN, NIBAN2, HOXC11, PLXNA1, BBX, ESYT2, EEF1A2, CCT5, NPM1, EIF2S3, PICALM, RLIM, AC016717.1, MCM2, ANKRD52,
DHX15, KDM1A, FOXL2, ABL1, RRM1, RPLP0, LRFN4, KIRREL1, PTPN14, VPS35, RAD21, USP47, EIF3A, CCNT1, NSUN2, RPL7A, TSSK5P, RALGAPB, WNT10B, SENP3, NEMP1, SBK3, MFN1, RC3H2, SLC71A2,
CTC-295J13.3, FOLR1, XPOT, CTNNA1, NDC1, SPMAP2, PRKDC, RANBP2, INPPL1, OLFML2A, CCN5, RIMKLB, CCDC14, TEX36, CBL, HNRNPR, TASOR2, HEATR1, GPR156, PRRC2B, FOXN1, RP11-598P20.3, MYOF, PMS2, MFAP3,
KCNJ18, TCP11L1, EIF4G1, RASSF8, ZSCAN20, NAA25, SSRP1, SPINK13, KHDRBS1, COPB2, RPSA, NCKAP1, NUP188, SMARCA5, PIP5K1A, SLC7A5, CHD4, EIF4H, E2F3, RGS20, PIGCP1, SLC7A1, TRRAP, MGAT5B, CEP55,
MTX3, MED14, CRTC3, JPH3, TRIP12, MYO1E, FUBP1, DLX4, NF1, LDHB, GPSM2, FLNA, RP11-529F4.1, BTBD3, TSR1, FIGNL1, USP22, APAF1, CBX1, HOXC13, MAP4, GEMIN5, SMCHD1, ARL14EPL, USP9X,
ABCF2, RP11-564D11.3, RTL6, AREL1, TRIM32, CCT6A, TRERF1, DHX40, YKT6, XPO4, FBXO45, GCN1, ANKLE2, HNRNPU, ARF3, NSD1, SLC25A24, PDCL, AMOTL2, KDM3B, TTF2, NIPA1, NYAP2, KCTD9, NCS1,
CCT8, ARHGAP23, CEACAMP11, FZD6, B3GALNT2, WDR3, SMCR8, ECPAS, TNPO3, TTL, RP5-878I13.2, PRDM4, NUP133, FAF2, ZFP91, FSCN2, SLC16A6, CHD8, AC011330.5, STIL, SLC35F3, UBQLN1, ANAPC1, ATP7A, PAFAH1B1,
SP1, COPG2, RABGAP1, PKN2, KDM5B, TNKS, KRT80, PLEC, PASD1, ZWILCH, SIM2, DIP2B, GLP2R, GLI2, HMGXB3, YBX1, HMX3, RP1-290F12.3, GMPS, NUDT21, ENAH, RBMS2, SENP1, AKAP11, ALPP
